Gene list: Fat-mesenchymal stem cell
Species: Homo sapiens
Database: Harmonizome dataset Tabula Sapiens Gene-Cell Associations
Description: mesenchymal stem cell from fat associated with CL_0000134 (Tabula Sapiens)
Set type: cell type
Association: gene-cell type associations by differential expression of gene across cell types
Measurement: gene expression by RNA-seq

Genes (100):
LAMB1, ITIH5, EDNRB, KCND3, KCNA2, RASD1, KIAA0040, PLXNA4, ACACB, SLC7A10, SOCS3, VEGFC, JAKMIP2, CYP7B1, TMEM150C, PKD1L2, EGR1, LRRC2, DNAH17, EPHB1, XYLT1, COL4A1, HSPB6, PLEKHG2, ANGPT1,
KCP, USP53, CSAD, SVEP1, NID1, VWCE, SRPX, PROK1, STON1, GLP2R, CEP128, ROBO3, TSHZ2, FOS, FOSB, LRRN2, KCND1, MAN1A1, IGSF10, KLF9, MAP7D3, PCYOX1, ECM2, PTPRS, BOC,
BHLHE22, ACE2, ARHGAP20, NFIL3, TMEM64, EDA, SAMD8, ADM, FAM131B, AMPH, SPRY2, GPD1L, CCBE1, APCDD1, NR4A1, PLEKHH2, PDGFRA, BCL6, PTEN, ZFP36, LAMC1, PNPLA2, ALDH1A3, MYC, PPP1R1C,
TTPAL, MLXIPL, JUN, SH3D19, MAB21L2, TMT1A, CCDC71L, FOXN3, LAMA2, GHR, CBLB, MAMLD1, MAFF, CPSF4L, CDC42EP4, MT2A, WDR86, MANEA, SNTB2, CDON, FBLN5, SMIM3, TSHR, NABP1, TRHDE
